Relations of Homo sapiens GAK in MSigDB transcription factor motif sets, through Pathway Commons

GAK has its expression controlled by ATF2; CREB1; E4F1.